Organism: Drosophila melanogaster
Source: FlyBase phenotype annotations (phenotypic class, or the anatomical structure affected)
Further genes annotated only to more specific terms: 1981

Genes whose perturbation gives this phenotype (14):
- ase (asense): ase<hs.PB> (heat sensitive) PMID:8565817
- hth (homothorax): hth<dtl-S132307b>; hth<dtl-S142204>
- kuz (kuzbanian): kuz<k01405> PMID:9428413
- H (Hairless): H<2> PMID:9428413; H<E31> (adult stage) PMID:9735368
- gcm (glial cells missing): gcm<rA87> PMID:8565824; gcm<rA87> (ectopic) PMID:8565824
- da (daughterless): da<10> (embryonic stage) PMID:7918099; da<IIP106> (embryonic stage) PMID:7918099
- ptc (patched): ptc<18> (embryonic stage) PMID:7600973; ptc<9> PMID:8306973
- N (Notch): N<Ax-M3> PMID:9428413
- emc (extra macrochaetae): emc<E12> (ectopic) PMID:2044964; emc<11> (ectopic) PMID:2044964
- gro (groucho): gro<E48> PMID:7588079; gro<E73> PMID:7588079
- numb (numb): numb<2> (somatic clone) PMID:9409662
- Hsc70-4 (Heat shock protein 70 cognate 4): Hsc70-4<195> (ectopic) PMID:10569241
- Abd-B (Abdominal B): Abd-B<hsm> (embryonic stage) PMID:9654029
- sc (scute): sc<10-1> PMID:2777079; sc<10-1> PMID:2120046

Phenotype: sense organ
Multicellular anatomical structure with largely bona fide boundary that transduces some sensory stimulus to the nervous system.
Identifier: FBbt:00005155
Parent terms: is a multicellular structure; part of sensory system
Child terms with annotated genes: larval sense organ (100); intercalary segment sense organ (2); adult sense organ (1706); pharyngeal sense organ (3); mechanosensory sensory organ (878); chemosensory sensory organ (75); hygrosensitive sensory organ (1); photoreceptor (1436); external sensory organ (1916); antennal sense organ (67); sensillum (1382); compound sense organ (1433); internal sense organ (150)
